Organism: Mus musculus
Source: Enrichr library MGI Mammalian Phenotype 2017
Set type: genes associated with a phenotype

Genes (17):
- Bmpr1a (bone morphogenetic protein receptor, type 1A)
- Bmpr2 (bone morphogenetic protein receptor type 2)
- Fgfr1 (fibroblast growth factor receptor 1)
- Gclc (glutamate-cysteine ligase, catalytic subunit)
- Hsd17b12 (hydroxysteroid (17-beta) dehydrogenase 12)
- Hsp90b1 (heat shock protein 90, beta (Grp94), member 1)
- Max (Max protein)
- Arc (activity regulated cytoskeletal-associated protein)
- Palb2 (partner and localizer of BRCA2)
- Pou2f1 (POU domain, class 2, transcription factor 1)
- Rac1 (Rac family small GTPase 1)
- Smad2 (SMAD family member 2)
- Smad4 (SMAD family member 4)
- Tfap2c (transcription factor AP-2, gamma)
- Trim33 (tripartite motif-containing 33)
- Tsg101 (tumor susceptibility gene 101)
- Zic3 (zinc finger protein of the cerebellum 3)

Set: MP:0003890 abnormal embryonic-extraembryonic boundary morphology
